Organism: Caenorhabditis elegans
Source: Alliance of Genome Resources disease annotations
Evidence codes: IEA electronic annotation

Associated genes (2):
- srp-7 (Serpin domain-containing protein): implicated via orthology, IEA based on SERPINC1 (Hsa), Serpinc1 (Mmu); IEA based on SERPINC1 (Hsa)
- srp-8 (Serpin domain-containing protein): implicated via orthology, IEA based on SERPINC1 (Hsa)

Disease: antithrombin III deficiency
A thrombophilia that is characterized by the tendency to form clots in the veins.
Identifier: DOID:3755
Synonyms: antithrombin 3 deficiencies; Antithrombin 3 Deficiency; ANTITHROMBIN DEFICIENCY; Antithrombin III Deficiencies; AT3D; AT III deficiency
Parent terms: is a autosomal dominant disease; is a autosomal recessive disease; is a thrombophilia; is a blood protein disease; is a Inherited Blood Coagulation Disease
